Gene set: Isochromosomes
Species: Homo sapiens
Database: Enrichr library DisGeNET
Set type: genes associated with a disease
Resource: https://www.disgenet.org

Genes (41):
- ASXL1 (ASXL transcriptional regulator 1)
- ATM (ATM serine/threonine kinase)
- ATR (ATR checkpoint kinase)
- B3GAT1 (beta-1,3-glucuronyltransferase 1)
- BCAR1 (BCAR1 scaffold protein, Cas family member)
- BCR (BCR activator of RhoGEF and GTPase)
- CAD (carbamoyl-phosphate synthetase 2, aspartate transcarbamylase, and dihydroorotase)
- CBL (Cbl proto-oncogene)
- CD38 (CD38 molecule)
- CRYBG1 (crystallin beta-gamma domain containing 1)
- CSE1L (chromosome segregation 1 like)
- CTNND1 (catenin delta 1)
- DLEU7 (deleted in lymphocytic leukemia 7)
- ENDOU (endonuclease, poly(U) specific)
- EXOSC6 (exosome component 6)
- GGT1 (gamma-glutamyltransferase 1)
- HLA-C (major histocompatibility complex, class I, C)
- HT (Hashimoto thyroiditis)
- IGHV1-12 (immunoglobulin heavy variable 1-12 (pseudogene))
- IMP3 (IMP U3 small nucleolar ribonucleoprotein 3)
- JAK2 (Janus kinase 2)
- LDHB (lactate dehydrogenase B)
- MYC (MYC proto-oncogene, bHLH transcription factor)
- MYCN (MYCN proto-oncogene, bHLH transcription factor)
- PAFAH1B1 (platelet activating factor acetylhydrolase 1b regulatory subunit 1)
- PAN3 (poly(A) specific ribonuclease subunit PAN3)
- PAX5 (paired box 5)
- PPM1D (protein phosphatase, Mg2+/Mn2+ dependent 1D)
- RHOJ (ras homolog family member J)
- S100A10 (S100 calcium binding protein A10)
- SETBP1 (SET binding protein 1)
- SF3B1 (splicing factor 3b subunit 1)
- SHH (sonic hedgehog signaling molecule)
- SMC1A (structural maintenance of chromosomes 1A)
- SS18L1 (SS18L1 subunit of BAF chromatin remodeling complex)
- SYK (spleen associated tyrosine kinase)
- TERT (telomerase reverse transcriptase)
- TET18P (Tetrasomy 18p)
- TET2 (tet methylcytosine dioxygenase 2)
- TP53 (tumor protein p53)
- YWHAE (tyrosine 3-monooxygenase/tryptophan 5-monooxygenase activation protein epsilon)
